# PMC8039141 F2

Organism: Homo sapiens
Source: Enrichr library PFOCR Pathways 2023
Set type: genes read from a pathway figure of a published paper
Resource: https://pfocr.wikipathways.org/

Genes (9):
- ATM (ATM serine/threonine kinase)
- BRD4 (bromodomain containing 4)
- CEBPB (CCAAT enhancer binding protein beta)
- CGAS (cyclic GMP-AMP synthase)
- GATA4 (GATA binding protein 4)
- IL1R1 (interleukin 1 receptor type 1)
- IL6R (interleukin 6 receptor)
- TRAF3IP2 (TRAF3 interacting protein 2)
- TRAF6 (TNF receptor associated factor 6)

Study: PMC8039141
